Organism: Homo sapiens
Source: GenCC gene-disease validity submissions

Genes (1):
- SLC44A4 (solute carrier family 44 member 4): limited (autosomal dominant, Labcorp Genetics (formerly Invitae)) PMID:28013291 PMID:28859437

Disease: hearing loss, autosomal dominant 72
Identifier: MONDO:0033259
